Gene list: DNA recombination (GO:0006310)
Species: Caenorhabditis elegans
Database: WormEnrichr library GO Biological Process GeneRIF
Set type: genes linked to the term through PubMed papers that mention both

Genes (15):
- cdc-42 (Cell division control protein 42 homolog)
- dpy-26 (Condensin complex subunit dpy-26)
- dpy-27 (Chromosome condensation protein dpy-27)
- dpy-28 (Condensin complex subunit 1)
- helq-1 (Helicase POLQ-like)
- jmjd-5 (JmjC domain-containing protein 5;N-acetyltransferase domain-containing protein)
- lem-3 (Ankyrin repeat and LEM domain-containing protein 1 homolog)
- par-3 (PDZ domain-containing protein;Partitioning defective protein 3)
- plk-2 (Serine/threonine-protein kinase plk-2)
- puf-8 (PUM-HD domain-containing protein)
- rad-51 (DNA repair protein RAD51 homolog)
- rfs-1 (RAD51-like protein 1)
- rtel-1 (Regulator of telomere elongation helicase 1 homolog)
- smcl-1 (Structural maintenance of chromosomes-like protein 1)
- syp-4 (Synaptonemal complex protein 4)
